regulation of signal transduction (GO:0009966)
Caenorhabditis elegans, WormEnrichr library Coexpression Predicted GO Biological Process 2018

Set type: genes predicted for the term from their co-expression with genes already linked to it

Genes (181):
pgp-10, lin-59, let-756, lgc-50, mrp-1, unc-58, qui-1, uig-1, unc-80, atgp-1, lad-2, nep-2, cca-1, dep-1, sem-4, pdfr-1, unc-70, unc-53, camt-1, nca-2, unc-77, F10E7.9, deb-1, unc-83, jph-1,
vab-10, sad-1, fut-8, ldb-1, unc-16, egl-19, ceh-18, gar-1, egl-30, cccp-1, pde-6, hif-1, exc-5, apa-2, kin-1, slo-2, che-12, dyc-1, unc-104, unc-43, avr-14, ace-2, egl-44, egl-10, tbc-16,
hlh-30, slo-1, gpa-7, kin-29, trk-1, tpa-1, pde-4, rrc-1, unc-82, kin-2, tom-1, unc-7, ckr-2, egl-2, egl-15, B0198.3, sta-2, acy-1, aex-3, kin-36, mgl-2, unc-13, unc-41, cka-2, nhr-3,
dgk-1, lin-14, unc-49, nlg-1, tub-2, feh-1, che-3, saeg-1, lrk-1, snf-11, frm-3, sma-9, acy-3, pat-12, zfh-2, lin-2, cst-2, ncr-1, lin-18, gbb-1, unc-68, cmk-1, dys-1, ptl-1, unc-64,
unc-10, daf-3, sol-1, gid-2, pde-1, syd-1, Y42A5A.1, unc-103, lgc-39, unc-79, ccb-1, daf-5, marc-5, unc-73, zag-1, tmc-1, grk-2, dop-5, tag-180, madd-4, aat-5, ZC190.4, syg-1, mapk-15, gpcp-1,
gar-3, ace-1, clip-1, cfi-1, mca-2, F43B10.1, dlk-1, olrn-1, ist-1, mlk-1, rbc-1, klc-2, tax-6, bug-1, zoo-1, daf-19, ncx-4, unc-36, pac-1, daf-4, pat-2, unc-31, kcc-2, svh-5, hda-4,
rbf-1, gap-1, egl-8, soc-2, unc-2, vhp-1, plc-1, gsa-1, unc-96, hlb-1, unc-44, cpna-5, shn-1, jnk-1, F21D12.3, unc-9, gbb-2, madd-2, bar-1, spc-1, rpm-1, gar-2, unc-14, plx-2, abts-3,
mef-2, exc-7, unc-18, eps-8, sup-37, ptp-3
